Organism: Danio rerio
Source: Alliance of Genome Resources disease annotations
Evidence codes: IEA electronic annotation

Associated genes (1):
- chd2 (chromodomain helicase DNA binding protein 2): implicated via orthology, IEA based on CHD2 (Hsa)

Disease: developmental and epileptic encephalopathy 94
A developmental and epileptic encephalopathy characterized by onset of multiple seizure types in the first few years of life and associated with poor prognosis and that has material basis in heterozygous mutation in the CHD2 gene on chromosome 15q26.
Identifier: DOID:0081325
Synonyms: CHD2-related disorder; DEE94
Parent terms: is a developmental and epileptic encephalopathy
